Synaptic term: regulation of presynaptic cytosolic calcium levels
Species: Homo sapiens
Database: SynGO expert annotations, shown on human orthologs
Identifier: GO:0099509
Parent terms: under process in the presynapse
Child terms with annotated genes: ATPase-coupled calcium ion transmembrane transporter activity involved in regulation of presynaptic cytosolic calcium levels (1); calcium ion binding involved in regulation of presynaptic cytosolic calcium levels (2); voltage-gated calcium channel activity involved in regulation of presynaptic cytosolic calcium levels (9)

Genes annotated directly (17):
- ADORA1 (adenosine A1 receptor): (Intact tissue, Antagonist / agonist, Whole-cell patch clamp) PMID 12963795
- CDK5 (cyclin dependent kinase 5): (Cultured neurons, RNAi / shRNA, Antibody, Optical physiology) PMID 23699505
- CNR1 (cannabinoid receptor 1): (Intact tissue, Genetic transformation, Whole-cell patch clamp) PMID 11516401
- ERC1 (ELKS/RAB6-interacting/CAST family member 1): (Cultured neurons, Genetic transformation, Confocal, Wide-field fluorescence, Whole-cell patch clamp) PMID 25209271
- ERC2 (ELKS/RAB6-interacting/CAST family member 2): (Cultured neurons, Genetic transformation, Confocal, Wide-field fluorescence, Whole-cell patch clamp) PMID 25209271
- KCNH1 (potassium voltage-gated channel subfamily H member 1): (Intact tissue, Non-neuronal tissue, Genetic transformation, Over-expression, Whole-cell patch clamp, Optical physiology) PMID 25556795
- MARCKSL1 (MARCKS like 1): (Cultured neurons, Over-expression, Antibody, Confocal, Whole-cell patch clamp, Western blot, IP + WB/MSMS, Y2H) PMID 16987251
- NCS1 (neuronal calcium sensor 1): (Intact tissue, Over-expression, Whole-cell patch clamp) PMID 11910115
- NPY (neuropeptide Y): (Intact tissue, Antagonist / agonist, Biochemical fractionation, radioisotope assay evidence) PMID 16026936
- NPY1R (neuropeptide Y receptor Y1): (Intact tissue, Antagonist / agonist, Biochemical fractionation, radioisotope assay evidence) PMID 16026936
- OSBPL2 (oxysterol binding protein like 2): (Cultured neurons, Antibody, Confocal) PMID 36577376
- P2RX1 (purinergic receptor P2X 1): (Intact tissue, Antagonist / agonist, Antibody, Wide-field fluorescence, Optical physiology, Western blot, Biochemical fractionation, radioisotope assay evidence) PMID 16000618
- P2RX2 (purinergic receptor P2X 2): (Intact tissue, Antagonist / agonist, Antibody, Wide-field fluorescence, Optical physiology, Western blot, Biochemical fractionation) PMID 16000618
- P2RY1 (purinergic receptor P2Y1): (Intact tissue, Antagonist / agonist, Antibody, Wide-field fluorescence, Optical physiology, Western blot, Biochemical fractionation, radioisotope assay evidence) PMID 16000618
- P2RY2 (purinergic receptor P2Y2): (Intact tissue, Antagonist / agonist, Antibody, Wide-field fluorescence, Optical physiology, Western blot, Biochemical fractionation, radioisotope assay evidence) PMID 16000618
- P2RY4 (pyrimidinergic receptor P2Y4): (Intact tissue, Antagonist / agonist, Antibody, Wide-field fluorescence, Optical physiology, Western blot, Biochemical fractionation, radioisotope assay evidence) PMID 16000618
- SV2B (synaptic vesicle glycoprotein 2B): (Cultured neurons, Genetic transformation, Whole-cell patch clamp, Optical physiology) PMID 20620874

Further genes annotated to more specific terms (12):
ATP2B3, CACNA1A, CACNA1B, CACNA1D, CACNA1E, CACNB2, CACNB4, CALB1, CALB2, HTR1B, RIMBP2, TSPOAP1
